microRNA set: GO0034644 cellular response to uv
Species: Homo sapiens
Database: miEAA, miRWalk GO mature

microRNAs (99):
- hsa-miR-320a-3p
- hsa-miR-128-3p
- hsa-miR-18a-3p
- hsa-miR-1301-3p
- hsa-miR-503-5p
- hsa-miR-380-5p
- hsa-miR-34c-5p
- hsa-miR-24-3p
- hsa-miR-296-5p
- hsa-miR-30a-5p
- hsa-miR-148b-3p
- hsa-miR-324-5p
- hsa-miR-92a-3p
- hsa-miR-590-3p
- hsa-miR-16-5p
- hsa-miR-1-3p
- hsa-miR-30c-5p
- hsa-miR-135a-5p
- hsa-miR-122-5p
- hsa-miR-485-5p
- hsa-miR-34a-5p
- hsa-miR-27a-3p
- hsa-let-7b-5p
- hsa-miR-1229-3p
- hsa-miR-449a
- hsa-miR-615-3p
- hsa-miR-608
- hsa-miR-103a-3p
- hsa-miR-149-5p
- hsa-miR-101-3p
- hsa-miR-133b
- hsa-miR-30d-5p
- hsa-miR-204-5p
- hsa-miR-25-3p
- hsa-miR-26a-5p
- hsa-miR-877-3p
- hsa-let-7i-5p
- hsa-miR-20a-5p
- hsa-miR-1285-3p
- hsa-miR-9-5p
- hsa-miR-324-3p
- hsa-miR-15a-5p
- hsa-miR-424-5p
- hsa-miR-181a-5p
- hsa-let-7f-5p
- hsa-let-7c
- hsa-miR-423-5p
- hsa-miR-125a-5p
- hsa-miR-218-5p
- hsa-miR-197-3p
- hsa-miR-34b-5p
- hsa-miR-145-5p
- hsa-miR-98-5p
- hsa-miR-124-3p
- hsa-miR-221-3p
- hsa-miR-484
- hsa-miR-612
- hsa-miR-21-5p
- hsa-miR-192-5p
- hsa-miR-335-5p
- hsa-miR-222-3p
- hsa-miR-155-5p
- hsa-miR-935
- hsa-miR-504-5p
- hsa-miR-107
- hsa-miR-302b-3p
- hsa-miR-17-5p
- hsa-miR-125b-5p
- hsa-miR-150-5p
- hsa-miR-744-5p
- hsa-miR-223-3p
- hsa-miR-203a-3p
- hsa-miR-10b-5p
- hsa-miR-193b-3p
- hsa-miR-378a-3p
- hsa-miR-214-3p
- hsa-miR-449c-5p
- hsa-let-7c-5p
- hsa-let-7b
- hsa-let-7a-5p
- hsa-miR-193a-5p
- hsa-miR-31-5p
- hsa-let-7g-5p
- hsa-miR-331-3p
- hsa-miR-451a
- hsa-miR-93-5p
- hsa-miR-423-3p
- hsa-miR-320b
- hsa-miR-429
- hsa-miR-605-5p
- hsa-miR-205-5p
- hsa-miR-148a-3p
- hsa-miR-375-3p
- hsa-miR-449b-5p
- hsa-miR-769-3p
- hsa-miR-454-3p
- hsa-miR-33a-5p
- hsa-miR-365a-3p
- hsa-miR-34b-3p
